# Chromosome 15q trisomy

Organism: Homo sapiens
Source: Enrichr library Rare Diseases AutoRIF Gene Lists
Set type: genes associated with a disease
Resource: https://amp.pharm.mssm.edu/geneshot/

Genes (34):
- ABAT (4-aminobutyrate aminotransferase)
- CHD2 (chromodomain helicase DNA binding protein 2)
- CHRNA7 (cholinergic receptor nicotinic alpha 7 subunit)
- CHSY1 (chondroitin sulfate synthase 1)
- CREBBP (CREB binding lysine acetyltransferase)
- CTCF (CCCTC-binding factor)
- ELN (elastin)
- FMR1 (fragile X messenger ribonucleoprotein 1)
- GABRA5 (gamma-aminobutyric acid type A receptor subunit alpha5)
- GABRB3 (gamma-aminobutyric acid type A receptor subunit beta3)
- GABRG3 (gamma-aminobutyric acid type A receptor subunit gamma3)
- GRIN2A (glutamate ionotropic receptor NMDA type subunit 2A)
- HAND2 (heart and neural crest derivatives expressed 2)
- HERC2 (HECT and RLD domain containing E3 ubiquitin protein ligase 2)
- IGF1 (insulin like growth factor 1)
- IGF1R (insulin like growth factor 1 receptor)
- INS (insulin)
- KIF7 (kinesin family member 7)
- LINGO1 (leucine rich repeat and Ig domain containing 1)
- LITAF (lipopolysaccharide induced TNF factor)
- MECP2 (methyl-CpG binding protein 2)
- MTHFS (methenyltetrahydrofolate synthetase)
- NDN (necdin, MAGE family member)
- NRXN1 (neurexin 1)
- OCA2 (OCA2 melanosomal transmembrane protein)
- PML (PML nuclear body scaffold)
- PMM2 (phosphomannomutase 2)
- PTER (phosphotriesterase related)
- RBFOX1 (RNA binding fox-1 homolog 1)
- RORA (RAR related orphan receptor A)
- SNRPF (small nuclear ribonucleoprotein polypeptide F)
- SNRPN (small nuclear ribonucleoprotein polypeptide N)
- UBC (ubiquitin C)
- UBE3A (ubiquitin protein ligase E3A)
